Compound: 2-Chloroadenosine
Species: Homo sapiens
Database: DSigDB
Evidence: PubChem bioassay activity

Targets (15):
- AVPR1B (arginine vasopressin receptor 1B): Potency 19.4384 uM
- DRD2 (dopamine receptor D2)
- EIF2AK3 (eukaryotic translation initiation factor 2 alpha kinase 3)
- HIF1A (hypoxia inducible factor 1 subunit alpha): Potency 6.3096 uM
- IDH1 (isocitrate dehydrogenase (NADP(+)) 1): Potency 18.3564 uM
- MAPK1 (mitogen-activated protein kinase 1): Potency 10.0 uM
- NPY1R (neuropeptide Y receptor Y1)
- NPY2R (neuropeptide Y receptor Y2)
- PAX8 (paired box 8)
- RGS4 (regulator of G protein signaling 4)
- RXFP1 (relaxin family peptide receptor 1): Potency 2.181 uM; Potency 3.9811 uM
- RXFP2 (relaxin family peptide receptor 2): Potency 17.3245 uM
- SLC5A7 (solute carrier family 5 member 7): IC50 0.335521 uM; IC50 0.7399 uM
- TDP1 (tyrosyl-DNA phosphodiesterase 1): Potency 1.0323 uM; Potency 1.1582 uM; Potency 3.6626 uM; Potency 4.1095 uM
- TP53 (tumor protein p53): Potency 19.9526 uM
